NADP catabolic process (GO:0006742)
Homo sapiens, miEAA, GO Annotations indirect mature

microRNAs (8):
hsa-miR-4698 hsa-miR-4719 hsa-miR-33a-3p hsa-miR-181a-5p hsa-miR-186-5p hsa-miR-3662 hsa-miR-3646 hsa-miR-4307
